regulation of neurogenesis (GO:0050767)
Drosophila melanogaster, FlyEnrichr library GO Biological Process GeneRIF Predicted zscore

Set type: genes predicted for the term from their co-expression with genes already linked to it

Genes (106):
crb, PlexA, grh, trn, Toll-6, Fas3, elav, elB, Dad, Pcf11, B-H1, sinu, DCP2, EcR, dac, uif, ogre, Cip4, heph, ec, Wnt5, ara, Delta, esn, dlp,
mirr, dlg1, Sema2b, ihog, Cirl, Dll, 18w, nmo, N, mid, zfh2, hth, toy, Eph, en, Cad96Ca, Nrg, stan, Tollo, sas, ewg, ft, Toll-7, gukh, ci,
PlexB, Lrt, fng, fj, Psi, E(spl)m8-HLH, sano, pk, klar, eya, Nrx-IV, TBPH, ab, CBP, fw, nkd, shg, grn, Gli, hh, Inx2, Sxl, vari, numb, dally,
sdk, klu, rols, bowl, rst, CtBP, wnd, wg, chn, Egfr, emc, pyr, hbs, S, so, AGO1, jing, ds, Cad99C, drl, salm, noc, kkv, eyg, Ten-a,
hid, fz2, Inx3, Dlish, Ser, ed
